# ML032 Analog

Organism: Homo sapiens
Source: Probes & Drugs

Targets (4):
- HPGD (15-hydroxyprostaglandin dehydrogenase): biochemical pActivity 4.8
- LMNA (lamin A/C): biochemical pActivity 4.95
- MAPT (microtubule associated protein tau): biochemical pActivity 4.4
- TSHR (thyroid stimulating hormone receptor): biochemical pActivity 5.0
